Organism: Danio rerio
Source: FishEnrichr library Phenotype GeneRIF Predicted zscore
Set type: genes predicted for the term from their co-expression with genes already linked to it

Genes (67):
- adgra2 (adhesion G protein-coupled receptor A2)
- ajuba (ajuba LIM protein)
- akt2 (AKT serine/threonine kinase 2)
- amotl2a (angiomotin like 2a)
- arf1 (ARF GTPase 1)
- boc (BOC cell adhesion associated, oncogene regulated)
- cdh2 (cadherin 2, type 1, N-cadherin (neuronal))
- cdh5 (cadherin 5)
- cdon (cell adhesion associated, oncogene regulated)
- cemip2 (cell migration inducing hyaluronidase 2)
- col18a1a (collagen type XVIII alpha 1 chain a)
- col4a5 (collagen type IV alpha 5 chain)
- col4a6 (collagen, type IV, alpha 6)
- dld (deltaD)
- dtnba (dystrobrevin, beta a)
- dusp6 (dual specificity phosphatase 6)
- ednraa (endothelin receptor type Aa)
- epha4a (eph receptor A4a)
- ephb4a (eph receptor B4a)
- fbn3 (fibrillin 3)
- fgfr2 (fibroblast growth factor receptor 2)
- flncb (filamin C, gamma b (actin binding protein 280))
- foxc1a (forkhead box C1a)
- foxc1b (forkhead box C1b)
- frem1b (Fras1 related extracellular matrix 1b)
- gata5 (GATA binding protein 5)
- gpc4 (glypican 4)
- hmcn2 (hemicentin 2)
- igf2bp1 (insulin like growth factor 2 mRNA binding protein 1)
- itga5 (integrin subunit alpha 5)
- jam3b (junctional adhesion molecule 3b)
- kank2 (KN motif and ankyrin repeat domains 2)
- lama5 (laminin subunit alpha 5)
- lamb1a (laminin subunit beta 1a)
- lfng (LFNG O-fucosylpeptide 3-beta-N-acetylglucosaminyltransferase)
- macf1a (microtubule actin crosslinking factor 1a)
- mdka (midkine a)
- mef2ca (myocyte enhancer factor 2ca)
- meis1b (Meis homeobox 1 b)
- mmp15b (matrix metallopeptidase 15b)
- msna (moesin a)
- myh10 (myosin, heavy chain 10, non-muscle)
- myo18ab (myosin XVIIIA b)
- naca (nascent polypeptide associated complex subunit alpha)
- net1 (neuroepithelial cell transforming 1)
- notch1b (notch receptor 1b)
- notch3 (notch receptor 3)
- pard6gb (par-6 family cell polarity regulator gamma b)
- plod1a (procollagen-lysine, 2-oxoglutarate 5-dioxygenase 1a)
- pou3f2b (POU class 3 homeobox 2b)
- ppp2r3a (protein phosphatase 2, regulatory subunit B'', alpha)
- ptch2 (patched 2)
- rab11a (RAB11a, member RAS oncogene family)
- rock2a (rho-associated, coiled-coil containing protein kinase 2a)
- slit3 (slit homolog 3 (Drosophila))
- smad1 (SMAD family member 1)
- smo (smoothened, frizzled class receptor)
- srgap2 (SLIT-ROBO Rho GTPase activating protein 2)
- sulf1 (sulfatase 1)
- tbx20 (T-box transcription factor 20)
- tfap2a (transcription factor AP-2 alpha)
- vclb (vinculin b)
- yap1 (Yes1 associated transcriptional regulator)
- zbtb16a (zinc finger and BTB domain containing 16a)
- zeb1b (zinc finger E-box binding homeobox 1b)
- zeb2a (zinc finger E-box binding homeobox 2a)
- znf503 (zinc finger protein 503)

Gene set: cardiocyte differentiation
